Organism: Saccharomyces cerevisiae S288C
Source: Saccharomyces Genome Database phenotype annotations

Genes whose perturbation gives this phenotype (62):
- EMP46 (Emp46p): null, systematic mutation set PMID:11816028
- MED2 (Med2p): null, systematic mutation set PMID:11816028
- YGR210C (uncharacterized protein): null, systematic mutation set PMID:11816028
- LDB19 (Ldb19p): null, systematic mutation set PMID:11816028
- MET18 (Met18p): null, heterozygous diploid PMID:28828388
- DUF1 (Duf1p): null, systematic mutation set PMID:11816028
- YNR021W (uncharacterized protein): null, systematic mutation set PMID:11816028
- YFH1 (ferroxidase): null, systematic mutation set PMID:11816028
- GCN4 (amino acid starvation-responsive transcription factor GCN4): null, classical genetics PMID:18417611
- OCA1 (putative tyrosine protein phosphatase OCA1): null, systematic mutation set PMID:11816028
- ECM25 (Ecm25p): null, systematic mutation set PMID:11816028
- YDL109C (putative lipase): null, systematic mutation set PMID:11816028
- ATG12 (Atg12p): null, systematic mutation set PMID:11816028
- CTK2 (Ctk2p): null, systematic mutation set PMID:11816028
- RCY1 (Rcy1p): null, systematic mutation set PMID:11816028
- LIA1 (deoxyhypusine monooxygenase): null, systematic mutation set PMID:11816028
- RPA34 (DNA-directed RNA polymerase I subunit RPA34): null, systematic mutation set PMID:11816028
- IRC19 (Irc19p): null, systematic mutation set PMID:11816028
- RAD59 (Rad59p): null, systematic mutation set PMID:11816028
- AIM22 (putative lipoate--protein ligase): null, systematic mutation set PMID:11816028
- ZAP1 (Zap1p): null, systematic mutation set PMID:11816028
- YLL044W: null, systematic mutation set PMID:11816028
- RCF2 (Rcf2p): null, systematic mutation set PMID:11816028
- ECM33 (Ecm33p): null, systematic mutation set PMID:11816028
- YBP1 (Ybp1p): null, systematic mutation set PMID:11816028
- MRH4 (ATP-dependent RNA helicase): null, systematic mutation set PMID:11816028
- FRE7 (putative ferric-chelate reductase): null, systematic mutation set PMID:11816028
- RIM20 (Rim20p): null, systematic mutation set PMID:11816028
- MSO1 (Mso1p): null, systematic mutation set PMID:11816028
- NCL1 (tRNA (cytosine-C5-)-methyltransferase): null, systematic mutation set PMID:11816028
- OPY1 (Opy1p): null, systematic mutation set PMID:11816028
- SYO1 (Syo1p): null, systematic mutation set PMID:11816028
- NAS6 (Nas6p): null, systematic mutation set PMID:11816028
- STR3 (cystathionine beta-lyase STR3): null, systematic mutation set PMID:11816028
- MIC27 (Mic27p): null, systematic mutation set PMID:11816028
- OCA6 (protein-tyrosine-phosphatase): null, systematic mutation set PMID:11816028
- MPS3 (Mps3p): null, systematic mutation set PMID:11816028
- ITC1 (Itc1p): null, systematic mutation set PMID:11816028
- YJR056C (uncharacterized protein): null, systematic mutation set PMID:11816028
- YGR226C: null, systematic mutation set PMID:11816028
- YNR068C (uncharacterized protein): null, systematic mutation set PMID:11816028
- CNM67 (Cnm67p): null, systematic mutation set PMID:11816028
- YJL206C (uncharacterized protein): null, systematic mutation set PMID:11816028
- SWS2 (mitochondrial 37S ribosomal protein uS13m SWS2): null, systematic mutation set PMID:11816028
- GRE2 (methylglyoxal reductase (NADPH-dependent) GRE2): null, systematic mutation set PMID:11816028
- AVT4 (Avt4p): null, systematic mutation set PMID:11816028
- IZH3 (Izh3p): null, systematic mutation set PMID:11816028
- NCS2 (Ncs2p): null, systematic mutation set PMID:11816028
- CRD1 (cardiolipin synthase): null, systematic mutation set PMID:11816028
- IWR1 (Iwr1p): null, systematic mutation set PMID:11816028
- VPS55 (Vps55p): null, systematic mutation set PMID:11816028
- VPS53 (Vps53p): null, systematic mutation set PMID:11816028
- YLR108C (uncharacterized protein): null, systematic mutation set PMID:11816028
- YPC1 (phytoceramidase): null, systematic mutation set PMID:11816028
- ATG4 (cysteine protease ATG4): null, systematic mutation set PMID:11816028
- XYL2 (D-xylulose reductase XYL2): null, systematic mutation set PMID:11816028
- EOS1 (Eos1p): null, systematic mutation set PMID:11816028
- TRM3 (tRNA (guanosine(18)-2'-O)-methyltransferase): null, systematic mutation set PMID:11816028
- RTC1 (Rtc1p): null, systematic mutation set PMID:11816028
- MDS3 (Mds3p): null, systematic mutation set PMID:11816028
- BUD20 (Bud20p): null, systematic mutation set PMID:11816028
- TRM11 (tRNA (guanine-N2-)-methyltransferase): null, systematic mutation set PMID:11816028

Phenotype: oxidative stress resistance: decreased (cumene hydroperoxide)
Parent terms: is a oxidative stress resistance: decreased
